# duodenogastric reflux

Organism: Homo sapiens
Source: Harmonizome dataset DISEASES Text-mining Gene-Disease Association Evidence Scores
Set type: disease
Association: gene-disease associations from automated text-mining of biomedical literature
Measurement: association by text-mining

Genes (41):
GAST, CCK, ATP12A, ATP4A, SIX2, NUF2, MLN, WNT9B, BMPR1B, HTR4, SST, PTGES, HOXB7, KRT13, HRH2, PDSS1, TFF2, NTS, AGER, NPS, PPY, SRI, ISL1, PTGS2, HAND1,
FSCN2, ACTA1, PER3, TP63, PLA2G1B, PYY, PCNA, SOX9, NR1H4, CD79A, GIP, HEXA, BMP4, PER2, CBLIF, INS
